# DNA repair

Organism: Mus musculus
Source: miEAA, miRPathDB GO Biological process mature

microRNAs (5):
- mmu-miR-1a-3p
- mmu-miR-206-3p
- mmu-miR-222-3p
- mmu-miR-509-5p
- mmu-miR-713
